Relations of Homo sapiens POU5F1 in MSigDB transcription factor motif sets, through Pathway Commons

POU5F1 has its expression controlled by CEBPG; ESR1; ESRRA; GTF3A; HNF4A; LEF1; MAZ; NR2F2; PAX4; PITX2; PPARA; SP1.